NDRG1 (Homo sapiens): relations recorded in MSigDB transcription factor motif sets

NDRG1 has its expression controlled by CEBPB; FOXF2; FOXJ1; FOXO1; FOXO4; GABPA; GABPB2; REPIN1; SP1.